Organism: Drosophila melanogaster
Source: Alliance of Genome Resources disease annotations
Evidence codes: IEA electronic annotation

Associated genes (2):
- CASK (CASK): implicated via orthology, IEA based on CASK (Hsa)
- kto (kohtalo): implicated via orthology, IEA based on MED12 (Hsa)

Disease: FG syndrome
A syndrome characterized by retardation, hyperactivity, hypotonia, broad thumbs, big first toes and a characteristic facial appearance including macrocephaly and has an X-linked recessive inheritance pattern.
Identifier: DOID:14711
Synonyms: FGS; Keller syndrome; OKS; Opitz-Kaveggia syndrome
Parent terms: is a X-linked recessive disease; is a imperforate anus; is a syndrome; is a Constipation; is a Agenesis of Corpus Callosum; is a Muscle Hypotonia; is a X-Linked Intellectual Developmental Disorders
